# rRNA (uridine-2'-O-ribose)-methyltransferase activity

Organism: Candida albicans SC5314
Source: Gene Ontology annotations
Aspect: molecular function
Evidence codes: IBA biological aspect of ancestor

Catalysis of the reaction: a uridine in rRNA + S-adenosyl-L-methionine = a 2'-O-methyluridine in rRNA + S-adenosyl-L-homocysteine + H+.

Genes annotated directly (3):
- CAALFM_C602250WA (uncharacterized protein): enables, IBA
- CAALFM_CR10260WA (21S rRNA (uridine2791-2'-O) methyltransferase): enables, IBA
- SPB1 (27S pre-rRNA (guanosine2922-2'-O)-methyltransferase): enables, IBA

Identifier: GO:0008650
Synonyms: rRNA (uridine-2'-O-)-methyltransferase activity
Parent terms: is a rRNA (uridine) methyltransferase activity; is a RNA 2'-O-methyltransferase activity
